Organism: Homo sapiens
Source: DSigDB
Evidence: kinase inhibitor profiling, GSK panel

Targets (2):
- AURKA (aurora kinase A): 11.71% of control activity at 1uM
- ROCK1 (Rho associated coiled-coil containing protein kinase 1): 10.17% of control activity at 1uM

Compound: GSK466314A
